vascular associated smooth muscle contraction
Bos taurus, Gene Ontology annotations

A process, occurring in the vascular tissue, whereby actin/myosin complex activity generates force through ATP hydrolysis resulting in a change in smooth muscle geometry. This process is always coupled to chemo-mechanical energy conversion.

Identifier: GO:0014829
Synonyms: vascular smooth muscle contraction
Parent terms: is a smooth muscle contraction; is a vasoconstriction
Child terms with annotated genes: artery smooth muscle contraction (3); vein smooth muscle contraction (3)
Aspect: biological process
Evidence codes: ISS sequence or structural similarity

Genes annotated directly (1):
- MYL12A (myosin, light chain 12A, regulatory, non-sarcomeric): involved in, ISS

Further genes annotated to more specific terms (4):
EDN2, EDNRB, EDNRA, EDN1
